Disease: porokeratosis of Mibelli
Species: Homo sapiens
Database: GenCC gene-disease validity submissions
Identifier: MONDO:0019141

Genes (2):
- MVK (mevalonate kinase): supportive (autosomal dominant, Orphanet) PMID:26202976
- PMVK (phosphomevalonate kinase): supportive (autosomal dominant, Orphanet) PMID:26202976
